Gene set: programmed cell death involved in cell development (GO:0010623)
Species: Drosophila melanogaster
Database: FlyEnrichr library GO Biological Process GeneRIF
Set type: genes linked to the term through PubMed papers that mention both

Genes (12):
Myc, p53, mof, Ipk2, Su(var)205, Sce, Dronc, Diap1, Mcm10, egr, eya, egg
